# MRPL18

Organism: Homo sapiens
Source: miEAA, miRTarBase mature

microRNAs (21):
hsa-miR-26b-5p, hsa-miR-548at-5p, hsa-miR-510-3p, hsa-miR-3605-5p, hsa-miR-6759-3p, hsa-miR-6886-3p, hsa-miR-374a-5p, hsa-miR-3157-3p, hsa-miR-6825-5p, hsa-miR-7106-5p, hsa-miR-874-3p, hsa-miR-6894-5p, hsa-miR-765, hsa-miR-374b-5p, hsa-miR-6744-5p, hsa-miR-5681a, hsa-miR-5002-3p, hsa-miR-944, hsa-miR-488-3p, hsa-miR-155-5p, hsa-miR-938
